Organism: Gallus gallus
Source: Gene Ontology annotations
Aspect: biological process
Evidence codes: IEA electronic annotation

Genes annotated directly (1):
- SYT4 (synaptotagmin 4): involved in, IEA

GO term: negative regulation of short-term neuronal synaptic plasticity
A process that decreases short-term neuronal synaptic plasticity, the ability of neuronal synapses to change in the short-term as circumstances require. Short-term neuronal synaptic plasticity generally involves increasing or decreasing synaptic sensitivity.
Identifier: GO:0048174
Synonyms: down regulation of short-term neuronal synaptic plasticity; down-regulation of short-term neuronal synaptic plasticity; downregulation of short-term neuronal synaptic plasticity
Parent terms: is a regulation of short-term neuronal synaptic plasticity; is a negative regulation of neurogenesis
